Organism: Drosophila melanogaster
Source: Alliance of Genome Resources curated wild-type expression

Genes expressed here (2):
- Poxm (Pox meso): (embryonic stage 12, immunohistochemistry) PMID:17942482
- slou (slouch): (embryonic stage 11, immunohistochemistry) PMID:7557389; (embryonic stage 12, immunohistochemistry) PMID:7557389

Structure: abdominal ventral adult muscle precursor cell
An adult muscle precursor cell that is located in a ventral cluster of adult muscle precursors in an anterior abdominal segment. This cluster begins life as a single cell associated with the ventral branch of the segmental nerve (Bate et al., 1991) and connected to abdominal adult muscle precursor cells in the same segment by filopodia (Figeac et al., 2010). The cluster remains associated with this nerve through most of development, but migrates to the epidermal histoblast nests where muscle formation is initiated during metamorphosis (Bate, 1993).
Identifier: FBbt:00003251
Synonyms: VAMP; VaP; ventral adult muscle precursor; ventral adult muscle precursor cluster abdominal; ventral adult precursor
Parent terms: is a abdominal adult muscle precursor cell; part of anterior abdominal segment
